L-leucine biosynthetic process
Rattus norvegicus, Gene Ontology annotations

The chemical reactions and pathways resulting in the formation of L-leucine, 2-amino-4-methylpentanoic acid.

Identifier: GO:0009098
Synonyms: L-leucine anabolism; L-leucine biosynthesis; L-leucine formation; L-leucine synthesis
Parent terms: is a L-leucine metabolic process; is a pyruvate family amino acid biosynthetic process; is a branched-chain amino acid biosynthetic process
Aspect: biological process
Evidence codes: IDA direct assay

Genes annotated directly (1):
- Bcat2 (branched chain amino acid transaminase 2): involved in, IDA PMID:11733007
